# CSDE1 human tf ARCHS4 coexpression

Organism: Homo sapiens
Source: Enrichr library ARCHS4 TFs Coexp
Set type: genes whose expression correlates most with the named gene across public RNA-seq samples
Resource: http://amp.pharm.mssm.edu/archs4

Genes (299):
NCAPG2, MCCC2, CENPB, MBTPS1, TBX2, TATDN2P3, XBP1, SSRP1, RANBP2, VDAC1, LPCAT1, IPO7, FOXA1, IARS1, RPS6KB1, HDLBP, CANX, DCPH1, UBA2, NFE2L1, ANXA9, CSE1L, LMNB1, NAA50, TNPO1,
CDC42BPB, SLC7A2, ZMYND11, SLC39A6, SP3, HNRNPF, GANAB, ZDHHC7, DHX38, HNRNPUL2-BSCL2, PANK3, IPO4, ATMIN, HK1, SEMA3C, EIF3B, GPD2, EPHB4, HNRNPUL1, ZNF664, ENSA, FZD6, USP32, ATP2A2, UBQLN1,
DCLRE1B, CELSR2, NRAS, NOMO1, HECTD1, EEF2, FAM168B, MED13, PES1, KRT19, KDM3B, VANGL1, XPO1, SPDEF, ESRP2, PRPF8, SCRIB, TM9SF3, RET, NCOA3, PRMT6, BTBD1, MAL2, RPL4, YBX1,
GREB1, PREX1, DDX42, TRIP12, CNOT1, PRKDC, PACSIN3, GRHL2, ATXN1L, CTNNA1, HSPA9, KRT8, TASOR2, CDH1, SACK1H, IARS2, MTOR, STARD10, EIF3C, HEATR1, EPRS1, MREG, SLC9A2, MLEC, SPTSSB,
HSPD1, SERBP1, FKBP4, CCDC47, SMARCD2, GPD1L, HOXC13, PSMD6, UBFD1, ETF1, VCP, NACC1, FAM20B, CERS2, SLC38A1, IGSF3, KREMEN2, AHCTF1, CYB561, NUCKS1, EIF4G2, RCOR1, PIEZO1, ECPAS, CLTC,
SNRNP200, SRSF1, CCT5, STARD7, G3BP2, AKT1, FTSJ3, TBC1D9B, TRIM28, PPM1G, LRATD2, ARHGAP35, VAPB, DDB1, EEIG2, RCC2, KRT80, PTPN11, MAPK6, NHSL3, PHKA1, MAZ, UBTF, SELENOI, DLST,
WASHC5, AFG3L2, IRS1, MLPH, NUP153, CCT3, CAPRIN1, DHX9, UHMK1, NONO, WDR5, GCN1, DYNLL2, KDM5C, HNRNPU, GSE1, KIF1C, HNRNPAB, NOP9, TFF1, ESR1, SENP3, ZNF512B, MYO5C, CARM1,
MFN2, NSD1, TLK2, ZNF768, LLGL2, SND1, PIP5K1A, HNRNPK, HUWE1, NOMO3, APH1A, EIF4H, JPT2, OPA1, SYTL2, GTF2IP4, TMEM64, PTPA, CCDC85C, GATA3, XPOT, SF3B3, PDS5A, UBP1, BMP7,
GTF2I, ICE1, CCND1, TOMM70, UBE2Z, UBE3C, PABPC4, KPNB1, HDGF, HNRNPL, CHD4, DYNC1H1, GFRA1, CLUH, SULF2, KCTD3, SLC25A24, YME1L1, U2AF2, EEF1A2, G6PD, TRRAP, BCAS3, GNA13, LMNB2,
CHD8, SEC16A, INPPL1, G3BP1, CKAP5, RAD23B, GSR, FUBP3, KRT18, EIF4B, TRIM33, ILF3, GTF3C1, SMG5, HIPK1, ZDHHC20, SACK1B, LRPPRC, TOMM20, NSUN2, ATP1A1, AARS1, DDX23, BLTP2, TBC1D9,
FAM120A, KIF5B, TRAF7, UBR5, AP1G1, GSPT1, KDM1A, NUFIP2, HSPB1, HMGN1, SETD7, RCC1L, HEATR6, CS, USP5, ZNF217, ANAPC1, PURB, ADIPOR2, CACNG4, AP1S1, NMD3, LARP1, MED13L, NUP205,
OSGIN2, STIP1, PABPC1, ARPP19, ZFP91, ANKRD52, ESYT2, N4BP3, PKM, EEF1G, EIF3A, EIF4G1, BRIP1, CACNA1H, ERMP1, YES1, DHX15, SLC5A6, APPBP2, SYNCRIP, XPO5, WWP1, IPO5, RBM12
